ZSCAN22 (zinc finger and SCAN domain containing 22)
Homo sapiens, ChEA3 tissue library, innate immunity

Content: genes co-expressed with the factor in samples of this tissue

Co-expressed genes (300):
FADS6, MED15P9, AL356289.1, DMRTC2, AIPL1, AC005086.1, HNRNPA1P3, HNF1B, CABP5, UBA52P7, KRT42P, ZCWPW2, CH17-125A10.1, RP3-455H14.1, SLC25A42, PMP2, AC013470.8, AGGF1P10, TEX13D, CTB-2L9.1, RP11-73M18.11, KIF4CP, RP11-59H7.1, SULT2B1, XTBD1P2,
RP11-348M3.6, CTD-3093B17.2, OR4K2, RP11-552J9.1, IGLV3-12, MTCO1P56, RP11-652G5.2, PRSS2, IGLV3-1, CTC-505O3.1, HMGN1P8, RP11-363I22.3, RPL17P37, RP11-451O13.1, RP11-640N20.1, RPL13AP23, BCL6B, HHIPL1, PGM5P4, PRDM12, RP11-804F13.2, RP11-266L9.3, RP11-175P13.3, ZNF616, BEND3P1,
ZNF382, RP11-755J8.1, G6PC2, MTMR8, RP11-289I10.2, UBE2D3P2, FAM194C, TRIM62, PABPC1P1, RP11-212P7.1, C9orf43, RP11-401N16.2, RTTN, SLC6A16, WDR5B, RP11-38C17.1, ZNF66, PRSS55, MAST3, DNAJB7, PRSS1, RP11-114F3.2, EEF1B2P1, STPG1, RP11-167N24.3,
PCDHGC5, PALB2, APOM, RP11-98J23.1, ZNF138, ZNF570, EGF, POM121L1P, MRPS21P9, ADAMTSL2, GPR75, RP11-345J4.6, RP11-310N16.1, SULT1C5P, LIN9, ADCY10, CADPS2, DSCAML1, LBHD1, TARS2, GYPE, RP11-192C21.1, RP11-791G16.2, CYP3A7, WFDC12,
PCDHGA6, STPG2, PRAMENP, SPDYE9, ZNF595, MPIG6B, RP3-472M2.2, IGHV3-74, RP11-727F15.14, ELOCP33, SLC47A2, RP11-1012A1.4, KRT18P41, RP11-333E13.2, TBC1D27P, PCDHGB2, MTRNR2L5, SRL, NEURL1, HRG, SPDYE11, BMS1P7, RPL30P14, KLHL11, DUX4L19,
FMO3, DOC2GP, CHIAP2, EEF1AKMT2, PCSK7, ECT2L, MKX, SULT2A1, CCDC13, AC019109.1, RP11-6B6.3, RP11-179A10.2, AC092106.1, CTA-276O3.4, C16orf82, IGHJ6, APOBEC3C, RP11-613M5.2, CTSLP2, KLRC1, AC005300.5, RP11-102M11.1, DLX6, SLC6A4, APOBEC3D,
GLB1L3, CCDC28A-AS1, TERF1, ZNF157, FUT6, TNR, NPM1P17, CIMIP5, RP11-124D2.7, ITSN2, RNF222, PRSS27, ADAMTSL5, PRR19, FAM153B, COL4A4, MMS19, PNLIPRP1, IGHVII-23-1, IGLC5, H1-12P, RD3, RP11-358L22.2, ANKS4B, PIGO,
DUX4, KCNQ5, VWA2, PATE4, MRPS17P1, RP3-449O17.1, MS4A10, ASB15, GJD4, SLC14A1, AGGF1P8, ABHD1, MGAT4EP, ZNF574, RPL21P135, RHBG, HMGN1P10, PFN4, TMEM78, CD300LD, RP11-778D9.4, DUSP8P5, LDB3, ADCY10P1, KRABD5,
MTCO1P25, RPS20P22, BCAM, XXBAC-BCX105G6.12, GTF2IP7, ASPA, RHD, IQANK1, ZNF114, SIGLEC8, AC002429.5, RP11-390M11.1, KLF2P2, FAM153CP, RPSAP36, ADAM29, WNT9B, CCDC148, KBTBD12, POMT1, AC006987.4, WDR70, RGS22, RP11-111M22.2, ANGPTL1,
RP11-44F14.1, RP11-566K19.12, RP11-255H23.2, RNF216P1, GP2, ZNF208, MAP3K15, LRRC74B, AC092933.4, MED21, FOXO1, CFAP107, COL9A1, GHR, GPR4, SLC18A1, SPEF2, EGFL6, RPL7AP26, RNF123, ZNF774, FLJ42102, TIAM2, RP11-15G8.1, MINAR2,
RP11-586D19.1, RPS18P12, AACSP1, RPL3L, PRUNE1, SMYD5, TDP1, TMPRSS7, PDE11A, PCBD2, RP5-864K19.6, ELAPOR1, ANKZF1, PPP5D1P, SLC5A12, CTD-3138B18.4, CYP2B6, DHRS1, PCDHB9, FAM106A, SDHAP1, RAD51D, TP53I11, SLC25A16, TMEM232,
KIZ, RP11-345P4.6, RP11-261C10.7, RBM4B, BEST3, TTN, SMIM15, ZNF493, GYPA, DDX20, TSPAN31, EXOC2, ZNF70, CCL16, ZBTB14, ARHGAP8, PBOV1, UBE2Q2P2, CRCP, FAAHP1, RADX, FAM47E, IGLC1, LRRC2, ANKRD30B
